Organism: Rattus norvegicus
Source: Gene Ontology annotations
Aspect: biological process
Evidence codes: IEA electronic annotation; ISO sequence orthology

Genes annotated directly (1):
- Hoga1 (4-hydroxy-2-oxoglutarate aldolase 1): involved in, IEA; ISO

GO term: oxalate metabolic process
The chemical reactions and pathways involving oxalate, the organic acid ethanedioate.
Identifier: GO:0033609
Synonyms: ethanedioate metabolic process; ethanedioic acid metabolic process; oxalate metabolism; oxalic acid metabolic process
Parent terms: is a dicarboxylic acid metabolic process
